Haloferax gibbonsii ATCC 33959: curated Gene Ontology annotations
Source: UniProt-GOA
Evidence codes: EXP inferred from experiment

homoserine O-acetyltransferase activity (molecular function, GO:0004414)
- metXA (Homoserine O-acetyltransferase): enables, EXP PMID:28581482
